Pathway: BIOCARTA_MITR_PATHWAY
Species: Homo sapiens
Database: MSigDB C2, Enrichment Map gene sets

Genes (3):
CAMK1 CAMK1G MYOD1
